# CD40 signaling pathway

Organism: Gallus gallus
Source: Gene Ontology annotations
Aspect: biological process
Evidence codes: IEA electronic annotation

The series of molecular signals initiated by the binding of the cell surface receptor CD40 to one of its physiological ligands, and ending with the regulation of a downstream cellular process, e.g. transcription.

Genes annotated directly: involved in, IEA (7):
TRAF6, A0A8V0ZI40, CD40, TRAF2, TRAF5, TNIP2, ITGB1

Identifier: GO:0023035
Synonyms: CD40 signalling pathway
Parent terms: is a cell surface receptor signaling pathway
